# LHX3 (LIM homeobox 3)

Organism: Homo sapiens
Source: GTRD 20.06
Method: at least one ChIP-seq meta-cluster of the factor in the promoter, -1000 to +100 bp from the transcription start site

Bound genes (43):
AC008443.4 AC008875.1 AC092171.4 CRAMP1 ENC1 ENSG00000177738 ENSG00000214106 ENSG00000278020 ENSG00000279086 F12 GRK6 H1-4 H2AC15 H2AC17 H2AC4 H2BC15 H2BC17 H2BC5 H2BC6 H2BC9 H3-3A H3C1 H3C12 H3C6 HIST1H3B
HMGN4 HOXA9 HOXB8 IFT140 LURAP1L-AS1 MSL2 PCDH1 RBBP8 RNY4 SETD9 SLC7A11 SNORD118 TMEM62 TNRC18 TOP2A TRIM7 UNC45A ZFP62
